# cellular response to estradiol stimulus (GO:0071392)

Organism: Mus musculus
Source: miEAA, GO Annotations mature

microRNAs (1):
mmu-miR-290b-5p
